Organism: Danio rerio
Source: ZFIN single-gene phenotypes, by affected structure or process
Aspect: zebrafish anatomy

Genes whose perturbation gives this phenotype (2):
- cftr (CF transmembrane conductance regulator): (cell decreased amount) cftr<pd1049/pd1049> ZDB-PUB-150711-15
- pdx1 (pancreatic and duodenal homeobox 1): (decreased amount) pdx1<sa280/sa280>; nl1Tg ZDB-PUB-150919-1; (absent) pdx1<sa280/sa280>; nl1Tg ZDB-PUB-150919-1

Phenotype: secondary islet
Islets that develop after the primary islet.  The secondary islets usually form around 7 dpf but can be induced to form as early as 5 dpf.
Identifier: ZFA:0005756
Parent terms: is a islet
